Gene set: PMC8329168-41418 2021 763 MOESM8 ESM.docx-0-DUB ZUP1
Species: Homo sapiens
Database: Enrichr library Rummagene transcription factors
Study: PMC8329168
Set type: gene sets mined from supplementary tables of open-access papers
Resource: https://rummagene.com/

Genes (95):
ATXN3, BAP1, BRCC3, CYLD, JOSD1, JOSD2, MINDY1, MYSM1, OTUB1, OTUB2, OTUD1, OTUD3, OTUD4, OTUD5, OTUD6A, OTUD6B, OTUD7A, OTUD7B, PAN2, PRPF8, PSMD7, STAMBP, STAMBPL1, TNFAIP3, UCHL1,
UCHL3, UCHL5, USP1, USP10, USP11, USP12, USP13, USP14, USP15, USP16, USP17L1, USP17L10, USP17L11, USP17L12, USP17L13, USP17L15, USP17L17, USP17L18, USP17L19, USP17L2, USP17L20, USP17L21, USP17L22, USP17L24, USP17L25,
USP17L26, USP17L27, USP17L28, USP17L29, USP17L3, USP17L30, USP17L4, USP17L5, USP17L6P, USP17L7, USP17L8, USP18, USP2, USP20, USP21, USP22, USP25, USP26, USP27X, USP28, USP29, USP3, USP30, USP33, USP35,
USP36, USP37, USP38, USP39, USP4, USP40, USP41P, USP42, USP43, USP44, USP45, USP48, USP49, USP5, USP51, USP7, USP8, USPL1, VCPIP1, YOD1
